Organism: Homo sapiens
Source: miEAA, miRPathDB GO Biological process mature

microRNAs (28):
- hsa-miR-17-3p
- hsa-miR-21-5p
- hsa-miR-222-3p
- hsa-miR-199a-5p
- hsa-miR-582-5p
- hsa-miR-181a-5p
- hsa-miR-663a
- hsa-miR-509-3-5p
- hsa-miR-1277-3p
- hsa-miR-126-3p
- hsa-miR-221-3p
- hsa-miR-26b-5p
- hsa-miR-155-5p
- hsa-miR-4791
- hsa-miR-92a-1-5p
- hsa-miR-16-5p
- hsa-miR-95-3p
- hsa-miR-548m
- hsa-miR-451a
- hsa-miR-205-5p
- hsa-miR-125b-5p
- hsa-miR-155-3p
- hsa-miR-138-5p
- hsa-miR-133b
- hsa-miR-22-3p
- hsa-miR-103a-3p
- hsa-miR-27a-5p
- hsa-miR-3201

microRNA set: negative regulation of protein serine/threonine kinase activity
